Organism: Mus musculus (genes given as human orthologs)
Source: Harmonizome dataset MPO Gene-Phenotype Associations
Set type: phenotype
Association: gene-phenotype associations from phenotyping studies of knockout mice
Measurement: association by various assays depending on phenotype

Genes (18):
FBXW7, PLPP3, GLMN, CCNF, FLT1, PTK2, F3, HIF1A, FZD5, FN1, NRP1, UBP1, SMAD5, YAP1, PPP3R1, KAT7, TAL1, ARNT

Gene list: disorganized yolk sac vascular plexus
derangement in the pattern of the primary (honeycomb-like) vasculature of the yolk sac prior to remodeling into a mature vascular network (Mammalian Phenotype Ontology, MP_0001723)
Link: http://www.informatics.jax.org/searches/Phat.cgi?id=MP:0001723
